Organism: Homo sapiens
Source: DIANA-TarBase v9 (part 2 of 3)

Targets supported by HITS-CLIP, continued:
PREX2, PRICKLE1, PRICKLE2, PRIMA1, PRKAA2, PRKAB1, PRKACB, PRKAG2, PRKAR2B, PRKCA, PRKCB, PRKCE, PRKCG, PRKD2, PRLR, PRMT3, PROCR, PRODH, PRORP, PROSER2, PROX1, PRP4K, PRR12, PRR19, PRR5-ARHGAP8,
PRRC2B, PRRT1, PRTG, PRUNE2, PRX, PRXL2A, PSD, PSEN1, PSEN2, PSPC1, PSPH, PSPN, PTBP2, PTCD2, PTCHD1, PTCHD4, PTGER3, PTGER4, PTGFRN, PTGIS, PTGR3, PTGS2, PTH1R, PTK2B, PTPDC1,
PTPN14, PTPN21, PTPN3, PTPN5, PTPRA, PTPRB, PTPRD, PTPRE, PTPRN, PTPRO, PTPRR, PTPRT, PTPRZ1, PUS7, PUS7L, PWWP3B, PYGB, PYGO1, PYGO2, PYROXD1, QRICH2, QRSL1, QTMAN, R3HDM1, RAB11FIP4,
RAB12, RAB20, RAB22A, RAB26, RAB29, RAB36, RAB39B, RAB3B, RAB3C, RAB3GAP1, RAB5A, RAB6B, RAB6C, RAB6D, RAB8B, RAB9B, RABGAP1, RABGAP1L, RABL3, RAD50, RAD51D, RAD52, RAD54L2, RADIL, RAI2,
RALGAPA1, RALGAPA2, RALGAPB, RALGDS, RALGPS1, RALGPS2, RAP1GAP, RAP2C, RAPGEF3, RAPGEF4, RAPGEF5, RAPGEF6, RAPGEFL1, RARB, RARG, RASA3, RASAL2, RASD2, RASGRF2, RASGRP3, RASSF4, RASSF8, RAVER2, RB1CC1, RBAK,
RBFOX1, RBFOX3, RBKS, RBM15, RBM18, RBM20, RBM27, RBM41, RBM47, RBM48, RBPJ, RBPMS, RBSN, RC3H2, RCAN3, RDH14, REEP1, REEP2, REEP3, RELCH, RELN, RELT, RENBP, REPS2, RET,
RETSAT, RFC1, RFFL, RFT1, RFTN1, RFX1, RFX3, RFX6, RGL1, RGL2, RGMA, RGS17, RGS19, RGS4, RGS7BP, RGS8, RHBDF1, RHBDL1, RHBDL3, RHBG, RHOBTB1, RHOBTB2, RHOH, RHOU, RIC3,
RIC8B, RIF1, RIGI, RIMKLA, RIMKLB, RIMS1, RIMS2, RIN2, RIOK1, RIOX2, RIPOR2, RIT2, RMDN2, RMND5B, RMP24, RNASE1, RNASEH2B, RNF103, RNF11, RNF113A, RNF121, RNF13, RNF146, RNF150, RNF152,
RNF157, RNF166, RNF180, RNF2, RNF207, RNF214, RNF26, RNF39, RNF41, RNFT1, RNFT2, RNGTT, RNMT, RNPEPL1, ROBO2, ROCK1, RORC, RPAP2, RPAP3, RPRD2, RPRML, RPS10-NUDT3, RPS6KA4, RPS6KA5, RPS6KA6,
RPS6KC1, RRAGB, RRAGD, RRP1, RSBN1, RSPRY1, RSRC2, RSRP1, RSU1, RTCA, RTEL1, RTL5, RTN4IP1, RUBCNL, RUFY3, RUNDC1, RUSC2, RWDD2A, RWDD2B, RWDD3, RXYLT1, RYBP, RYR2, RYR3, S100A8,
S100A9, S100PBP, S1PR2, S1PR5, SAA1, SACM1L, SACS, SALL1, SALL2, SALL4, SAP130, SASH1, SATB1, SBF2, SCAMP1, SCAMP4, SCAMP5, SCAP, SCARB2, SCARF1, SCD5, SCFD1, SCG2, SCG3, SCG5,
SCHIP1, SCML1, SCML2, SCN1A, SCN1B, SCN2A, SCN2B, SCN3A, SCN3B, SCN5A, SCN8A, SCRG1, SCYL2, SCYL3, SDC3, SDC4, SDK1, SDK2, SDR39U1, SEC14L5, SEC23B, SEC61A2, SEL1L, SELENOM, SELENOO,
SEMA3E, SEMA3G, SEMA4D, SEMA4F, SEMA5A, SEMA5B, SEMA6A, SEMA6D, SENP3-EIF4A1, SENP5, SENP7, SEPT5-GP1BB, SERAC1, SERPINA4, SERPINA5, SERPINB1, SERPINB7, SERPINB8, SERPINB9, SERPINF1, SERTAD4, SESN1, SESN3, SESTD1, SETBP1,
SETD2, SETD3, SETDB2, SEZ6, SEZ6L, SFMBT1, SFMBT2, SFRP1, SFXN3, SFXN5, SGK3, SGMS1, SGPP1, SGSM2, SGTB, SH2B3, SH2D2A, SH2D3C, SH3GL3, SH3TC1, SHANK1, SHANK3, SHB, SHC3, SHC4,
SHD, SHE, SHISA7, SHLD2, SHPRH, SHROOM1, SHROOM3, SHTN1, SIDT1, SIDT2, SIK2, SIK3, SIMC1, SIN3B, SIPA1L1, SIPA1L2, SIPA1L3, SIRAL2, SIRPA, SIRPB1, SIRT5, SIRT6, SKIC2, SLC10A7, SLC11A2,
SLC12A5, SLC12A7, SLC12A8, SLC15A3, SLC16A2, SLC17A6, SLC17A7, SLC18B1, SLC1A2, SLC1A3, SLC1A4, SLC22A15, SLC23A2, SLC24A2, SLC24A4, SLC25A15, SLC25A22, SLC25A27, SLC25A29, SLC25A30, SLC25A32, SLC25A37, SLC25A4, SLC25A40, SLC25A42,
SLC25A43, SLC25A45, SLC26A4, SLC2A10, SLC2A11, SLC2A12, SLC2A13, SLC2A3, SLC2A6, SLC30A6, SLC30A9, SLC31A1, SLC31A2, SLC32A1, SLC34A2, SLC35A3, SLC35B3, SLC35D4, SLC35E3, SLC35F1, SLC35F2, SLC35F3, SLC35G2, SLC37A1, SLC37A3,
SLC39A9, SLC41A1, SLC41A3, SLC45A4, SLC46A1, SLC4A3, SLC4A4, SLC52A1, SLC5A3, SLC5A6, SLC60A1, SLC66A2, SLC66A3, SLC6A11, SLC6A13, SLC6A15, SLC6A17, SLC6A7, SLC6A9, SLC7A1, SLC7A14, SLC7A2, SLC7A8, SLC8A1, SLC8A2,
SLC9A3, SLC9A6, SLC9A9, SLC9B2, SLCO3A1, SLCO5A1, SLF2, SLFN5, SLIT1, SLIT2, SLITRK1, SLITRK4, SLITRK5, SLX4IP, SMAD4, SMAD7, SMAD9, SMARCA5, SMARCAL1, SMC6, SMCR8, SMG8, SMIM10L3, SMIM18, SMIM19,
SMPD1, SMPD2, SMYD4, SNAP47, SNAP91, SNAPC1, SNPH, SNRPB2, SNTB2, SNTG1, SNX14, SNX16, SNX18, SNX2, SNX25, SNX27, SNX33, SNX4, SOBP, SOCS1, SOCS3, SOCS4, SORBS2, SORCS3, SORD,
SORL1, SOS2, SOWAHA, SOWAHB, SOX11, SOX5, SOX6, SP4, SPAAR, SPARCL1, SPART, SPATA20, SPATC1L, SPDEF, SPECC1L, SPECC1L-ADORA2A, SPG7, SPIDR, SPIRE1, SPOCK2, SPOCK3, SPON1, SPOPL, SPRED1, SPRY1,
SPRY2, SPRY3, SPRY4, SPRYD3, SPRYD4, SPSB4, SPTBN2, SPTBN4, SPTLC2, SPTLC3, SPTSSB, SPTY2D1, SQOR, SRBD1, SRCIN1, SREK1, SREK1IP1, SRF, SRPK2, SRPX, SRR, SRRM3, SSBP2, SSH2, SSX2IP,
ST3GAL6, ST7, ST7L, ST8SIA2, ST8SIA3, ST8SIA5, STAB1, STAC2, STAG1, STAM, STARD13, STARD3, STAT4, STAU2, STC1, STIL, STK11IP, STK40, STMN2, STMN4, STOML1, STOX1, STRA6, STUM, STX12,
STX16-NPEPL1, STX17, STX1A, STX1B, STX2, STX5, STX7, STXBP3, STXBP5L, SUCO, SUGP2, SULF1, SULF2, SULT4A1, SURF2, SUSD3, SUSD4, SUSD6, SUZ12, SV2A, SVIL, SVOP, SYCE1, SYDE2, SYNDIG1,
SYNE1, SYNE2, SYNE3, SYNGAP1, SYNGR1, SYNJ1, SYNJ2, SYNPO2, SYNPR, SYNRG, SYP, SYPL2, SYT1, SYT11, SYT14, SYT16, SYT2, TAB1, TAB3, TAF1, TAF1C, TAF9B, TAGLN3, TAMM41, TANC2,
TANK, TARBP1, TARBP2, TARS3, TAS2R30, TASP1, TATDN2, TBC1D10A, TBC1D15, TBC1D16, TBC1D17, TBC1D19, TBC1D24, TBC1D31, TBC1D4, TBC1D8B, TBCCD1, TBCE, TBK1, TBL3, TBPL1, TCAF1, TCAP, TCERG1L, TCF7L2,
TCP11, TCP11L2, TCTA, TCTN3, TDP1, TDRD1, TDRD3, TDRD7, TEAD2, TEC, TECPR1, TECPR2, TEF, TEK, TENM1, TENM2, TENM3, TESK1, TESPA1, TEX10, TEX2, TEX30, TEX35, TF, TFAP2A,
TFAP2C, TFAP4, TFB1M, TFCP2L1, TFDP2, TFE3, TFF1, TGFBR1, TGFBR2, TGFBR3, TGIF2, TGIF2-RAB5IF, TGS1, THADA, THBS2, THBS3, THSD1, THSD4, THSD8, THUMPD1, THY1, TIA1, TIAM1, TIAM2, TIGAR,
TIMP3, TIPARP, TIPRL, TJP3, TKFC, TLCD4, TLCD4-RWDD3, TLE1, TLE4, TLL1, TLN2, TLR5, TLR6, TM2D2, TM7SF2, TM9SF1, TMC2, TMC7, TMCC1, TMCC2, TMED5, TMED7-TICAM2, TMEFF1, TMEM100, TMEM106B,
TMEM120A, TMEM129, TMEM130, TMEM131, TMEM132E, TMEM135, TMEM138, TMEM143, TMEM144, TMEM145, TMEM150C, TMEM154, TMEM161A, TMEM161B, TMEM164, TMEM168, TMEM169, TMEM170B, TMEM179, TMEM181, TMEM185B, TMEM196, TMEM198, TMEM201, TMEM218,
TMEM236, TMEM25, TMEM254, TMEM276, TMEM276-ZFTRAF1, TMEM278, TMEM35A, TMEM37, TMEM38B, TMEM41B, TMEM44, TMEM50B, TMEM60, TMEM88, TMEM98, TMT1A, TMTC4, TMX1, TMX2-CTNND1, TMX4, TNFRSF21, TNIP2, TNNI3K, TNNT2, TNR,
TNRC6C, TNS1, TNXB, TOLLIP, TOMM40L, TOP3A, TOP3B, TOPORS, TOR1AIP2, TOX, TP53INP2, TPP1, TPPP, TPRG1L, TPST2, TRAF3, TRAF3IP2, TRAFD1, TRAK2, TRANK1, TRAPPC10, TRAPPC11, TRAPPC13, TRAPPC8, TRAPPC9,
TRERF1, TRH, TRHDE, TRIB2, TRIL, TRIM2, TRIM23, TRIM3, TRIM32, TRIM33, TRIM36, TRIM47, TRIM59-IFT80, TRIM63, TRIM67, TRIM71, TRIM8, TRIM9, TRMT10C, TRMT11, TRMT2A, TRMT2B, TRMT6, TRMT61A, TRMT61B,
TRO, TRPC1, TRPC5, TRPM4, TRPV2, TRRAP, TSC22D2, TSEN2, TSEN34, TSHZ1, TSLIG3B, TSNAX, TSPAN1, TSPAN13, TSPAN2, TSPAN7, TTBK1, TTBK2, TTC14, TTC19, TTC3, TTC39B, TTC7B, TTC9, TTF1,
TTK, TTL, TTLL11, TTLL5, TTLL7, TTN, TTPAL, TUBA8, TUBB4A, TUBGCP6, TUG1, TULP4, TVP23A, TXLNG, TXNDC11, TXNL4B, TYRO3, TYROBP, TYSND1, TYW5, UBA5, UBA6, UBE2G2, UBE2QL1, UBE3B,
UBLCP1, UBQLN2, UBR1, UBR2, UBTD1, UBXN7, UCP2, UFM1, UGGT1, UGT8, UIMC1, ULK2, UMPS, UNC13A, UNC13C, UNC45B, UNC5A, UNC5B, UNC5C, UNC5D, UNC79, UNC80, UNKL, UPF1, UPF2,
UPP1, UPRT, URB1, URB2, URGCP, USP13, USP2, USP20, USP30, USP35, USP38, USP4, USP45, USP47, USP49, USP53, USP7, USP8, USP9X, USP9Y, USPL1, UST, UTP20, UTRN, UVSSA,
VANGL1, VANGL2, VARS1, VASH1, VASH2, VAV2, VAV3, VEZF1, VEZT, VGLL4, VIPR1, VKORC1L1, VPS13B, VPS13D, VPS16, VPS26B, VPS33B, VPS35L, VPS37A, VPS41, VPS45, VPS4A, VPS50, VPS53, VPS8,
VRK1, VRK3, VSIG10, VSTM2A, VSTM2L, VWA1, VWA2, VWA5A, VWA5B2, VWDE, VWF, WARS2, WASHC4, WASHC5, WDHD1, WDPCP, WDR17, WDR20, WDR3, WDR33, WDR37, WDR44, WDR47, WDR53, WDR7,
WFS1, WNT10B, WNT2, WNT3, WNT4, WNT7A, WRAP73, WSCD2, WWC3, WWP2, XIRP2, XK, XKR4, XKR6, XKR7, XPNPEP1, XPNPEP3, XPR1, XRN1, XXYLT1, XYLT2, YIPF1, YIPF2, YIPF4, YJU2B,
YLPM1, YPEL4, ZBED4, ZBTB1, ZBTB11, ZBTB14, ZBTB16, ZBTB26, ZBTB33, ZBTB40, ZBTB44, ZBTB46, ZBTB48, ZBTB6, ZBTB9, ZC2HC1A, ZC3H13, ZC3H6, ZC3H7A, ZC4H2, ZCCHC12, ZCCHC24, ZCCHC8, ZDBF2, ZDHHC18,
ZDHHC2, ZDHHC20, ZDHHC23, ZDHHC8, ZDHHC9, ZEB2, ZER1, ZFAND3, ZFAND4, ZFAT, ZFC3H1, ZFHX2, ZFP82, ZFP91-CNTF, ZFP92, ZFPM1, ZFY, ZFYVE16, ZFYVE21, ZFYVE26, ZFYVE27, ZFYVE28, ZFYVE9, ZHX2, ZHX3,
ZIC2, ZIC5, ZKSCAN2, ZMIZ1, ZMYM3, ZMYM5, ZNF106, ZNF140, ZNF141, ZNF142, ZNF148, ZNF174, ZNF175, ZNF200, ZNF212, ZNF22, ZNF222, ZNF234, ZNF236, ZNF24, ZNF264, ZNF275, ZNF280D, ZNF32, ZNF326,
ZNF331, ZNF362, ZNF385B, ZNF385D, ZNF410, ZNF426, ZNF438, ZNF446, ZNF462, ZNF469, ZNF483, ZNF496, ZNF516, ZNF521, ZNF536, ZNF543, ZNF548, ZNF566, ZNF569, ZNF585B, ZNF618, ZNF624, ZNF672, ZNF687, ZNF697,
ZNF70, ZNF736, ZNF770, ZNF771, ZNF777, ZNF780B, ZNF8, ZNF805, ZNF830, ZNF84, ZNFX1, ZNRF1, ZSCAN10, ZSCAN18, ZSCAN22, ZSCAN31, ZSCAN9, ZXDA, ZYG11B, ZZZ3

Targets supported by HITS-CLIP, Luciferase Reporter Assay (6):
- COL5A3 (collagen type V alpha 3 chain)
- DNMT3B (DNA methyltransferase 3 beta)
- LOX (lysyl oxidase)
- MMP2 (matrix metallopeptidase 2)
- TGFB2 (transforming growth factor beta 2)
- TGFB3 (transforming growth factor beta 3)

Targets supported by HITS-CLIP, Luciferase Reporter Assay, Microarrays, qPCR (1):
ADAM12

Targets supported by HITS-CLIP, Luciferase Reporter Assay, PAR-CLIP (7):
COL5A2, CTNNBIP1, DNMT3A, LOXL2, SPARC, TET1, TET2

Targets supported by HITS-CLIP, Luciferase Reporter Assay, PAR-CLIP, Western Blot, qCLASH, sRNA-Seq (1):
PXDN

Targets supported by HITS-CLIP, Luciferase Reporter Assay, PAR-CLIP, Western Blot, qPCR (1):
- CDK6 (cyclin dependent kinase 6)

Targets supported by HITS-CLIP, Luciferase Reporter Assay, PAR-CLIP, Western Blot, qPCR, sRNA-Seq (1):
ABL1

Targets supported by HITS-CLIP, Luciferase Reporter Assay, PAR-CLIP, Western Blot, sRNA-Seq (1):
- CDC42 (cell division cycle 42)

Targets supported by HITS-CLIP, Luciferase Reporter Assay, PAR-CLIP, qCLASH (3):
- MMP24 (matrix metallopeptidase 24)
- TDG (thymine DNA glycosylase)
- VEGFA (vascular endothelial growth factor A)

Targets supported by HITS-CLIP, Luciferase Reporter Assay, PAR-CLIP, qCLASH, sRNA-Seq (4):
COL1A1 COL4A1 FBN1 NASP

Targets supported by HITS-CLIP, Luciferase Reporter Assay, PAR-CLIP, qPCR (1):
- BCL9L (BCL9 like)

Targets supported by HITS-CLIP, Luciferase Reporter Assay, PAR-CLIP, sRNA-Seq (4):
- COL3A1 (collagen type III alpha 1 chain)
- COL4A2 (collagen type IV alpha 2 chain)
- CTNND1 (catenin delta 1)
- IMPDH1 (inosine monophosphate dehydrogenase 1)

Targets supported by HITS-CLIP, Luciferase Reporter Assay, Western Blot (3):
BCL2 HDAC4 PPP1R13B

Targets supported by HITS-CLIP, Luciferase Reporter Assay, qCLASH (2):
LAMC2, MMP15

Targets supported by HITS-CLIP, Luciferase Reporter Assay, qCLASH, sRNA-Seq (1):
- ITGA6 (integrin subunit alpha 6)

Targets supported by HITS-CLIP, Luciferase Reporter Assay, sRNA-Seq (1):
- AKT2 (AKT serine/threonine kinase 2)

Targets supported by HITS-CLIP, Microarrays, Other, PAR-CLIP, Western Blot, qCLASH (1):
- PTEN (phosphatase and tensin homolog)

Targets supported by HITS-CLIP, PAR-CLIP (720):
MAP3K5 PGM3 HAPLN1 RUBCN SPRED2 ADNP2 SLC52A3 BPNT2 ABHD8 SPPL3 ZNF251 ATP13A1 POLG ZC3H7B ENSG00000284292 SDCCAG8 MIDEAS MCOLN1 TMEM245 BRAP VSIR KLK6 SLC25A17 ZNF827 TUT4
ADRA2A JAK1 NFYA MFSD11 FAM171A2 SNX11 FAT1 HIVEP2 RBM15B SMAD5 AGPAT4 MYO1D ZDHHC13 WIPF2 USP42 TNS3 PHRF1 ZFHX3 CARNMT1 CASP7 VCAN MEN1 TNFAIP3 RRP12 YES1
DICER1 POLR1A CYP2U1 IGF2R CUL5 LIG3 ALS2 NEB SGMS2 MSX1 CYB561 SETD1A CHD8 PDE4B SCAI PDSS2 ANKRD36C IQSEC1 PHF13 GOLGA1 HACE1 ENOX1 PPFIBP1 POLR2E SAMD12
DEDD COL1A2 PTAR1 POLB ABCA2 NOA1 HBP1 ADGRL1 ATP11C DDHD1 RAPH1 NUP153 TXLNB PDE12 UMOD VIPAS39 SLC30A7 FHDC1 TOGARAM1 BAHD1 PTPRU ST14 LETM1 ATRN NAA35
CBLL1 LIN54 PIK3CA KLHL20 JAK2 CEBPB PATZ1 TMEM167B PRDM1 NOL9 ASNS SMARCB1 ZMIZ2 FAM20C ADGRL2 SQLE CYLD KBTBD11 PBRM1 ADAMTS2 RERE AFF4 ZSCAN29 BAZ2A APBB1
HIPK3 SBK1 PROSER1 MTMR1 MAP1S ACHE SENP1 RORA BMF TRIM41 FOXO1 ERCC6 ZNF605 NDST1 SETX LIMA1 LARGE1 AGO1 GK5 NOTCH1 PPT2 PPP1R12A MGAT1 CNOT11 ERBIN
HTR2A SIRT1 TSC2 DHX16 IFNAR1 EDARADD NUBPL GTPBP3 PREPL XPO4 NFKB1 CPSF1 H4C16 CLHC1 NRARP ABCC5 ARRB1 ZNF512B UTY MED23 SLC44A1 SNAPC3 BKGD ADCK2 BAG6
PLAU C1orf198 EPOR LMTK2 MTMR12 SLC50A1 CEPT1 PRKAR2A CEMIP2 NAP1L5 ZMYND11 CDK14 ANKDD1A RNF8 PFKFB3 MAPK6 GGPS1 POGZ BBX PHLDB2 DDX6 ZBTB21 DDX28 SLC43A2 ZNF644
NRIP1 ZC3H18 FANCF NPTX1 TRAF5 ELF2 GP1BB MTF1 ZMYM2 TANC1 CWC22 PLEKHM3 CHIC2 WDFY3 FGFR2 HGSNAT ZNF518B AMN1 VPS18 MATCAP1 PIK3R3 AJM1 FUT8 TMEM63A C3
SMIM13 PURB CEP170B LSR ZBTB41 CRYBG1 ST3GAL2 NEDD9 CREB1 KITLG ING3 ERBB4 CHMP7 SURF6 ZNF92 BRD2 GBF1 CNTNAP1 TLE3 TANGO6 RLIM ZHX1 RAB11FIP2 FERRY3 MED13L
ZBTB43 MTMR4 SEC24D RAB11FIP1 HIPK1 PHF20 DYRK1A WASF3 TRPS1 MYO18A FARP2 TACC2 RIMS3 ELF1 CSRNP2 KCNC3 KPNA1 ITGB4 GID4 RGS1 ENC1 PAK4 ELK3 TBC1D10B YTHDF3
SOS1 GPKOW ABI2 NANP ANKRD27 ADCY9 GPRIN3 METTL4 CABIN1 YPEL5 KAT6A STRBP SPEN RNASEL FOXJ2 GAB2 CELSR2 PLEKHF2 SNN ESRP2 EEF1A2 ZBTB5 SOCS7 ERP44 COL19A1
PIGV NAV1 VPS37B DYNLL2 AGL PPTC7 EMC9 PDGFB DIMT1 KBTBD2 GPCPD1 ZNF704 TNRC6B ARFGEF3 GXYLT1 ABCB6 MEGF9 FASTKD2 PLAG1 NDRG4 SNX13 BACE1 WDR48 ZZEF1 STYX
UBE2O KLHL9 CEP68 ATXN1 ZSCAN25 SH3PXD2A TSC1 PREP DIDO1 MGAT4C PHF20L1 CASKIN2 MYH7B LARP4B LYSMD2 CANT1 OPRD1 LTBP3 EPC2 YPEL2 WDCP ABCA3 AP1G2 DCK PRRC1
PLEKHH1 DOCK9 PLXNA1 PANK1 CAMSAP2 ILDR2 PUM2 TMTC3 ARAP1 ZNF598 ATP2B4 ZBTB20 CNOT6 SLC7A11 TSPAN14 NIPAL2 LRRC8A PRR3 FBXW7 ZNF431 PPM1D ANKRD12 ZC3H12C ACVR2B MAST2
TP53BP1 ZBTB34 KDM2B AMOTL1 NCDN JMY ARHGEF17 PCDH9 NEO1 MBNL2 POLR1B SERPINE1 ZXDC RFX7 KMT2A MAML1 ZNF367 PADI2 CTDSPL2 KLHL8 KIF3B CEP350 SMAD1 FBXL5 ZFTA
SLC4A8 CLK2 MYH14 INTS3 KIF5A CDH3 ZDHHC21 SCAF4 EDRF1 REV1 TBC1D7 EPS15L1 DOK4 KIRREL1 FBXO41 NNMT FBXL18 FER UBFD1 CAPN7 HRH1 NUAK2 R3HDM4 BRD4 CACNA1I
EML3 ZNF628 ELK1 RHBDD1 TMEM65 NKRF TNKS MICAL3 ASIC1 ANKRD46 NUAK1 IRGQ TOB2 USP32 ANKHD1-EIF4EBP3 IRS1 ZDHHC7 DISP2 LDAF1 LY75 ABHD5 SLC26A2 ESPL1 BTBD10 FNBP1
FHIP1B ANTXR2 DDX24 KCNH3 PPP1R10 MYCN NFATC3 MMS22L ZBED1 DERL2 KCTD20 AKT3 MICB CACNA2D3 SMG7 DNAAF5 RC3H1 FREM2 ISOC2 BCKDK TAOK1 TIGD5 ZNF562 KLHDC10 IP6K1
MARK1 PDK2 PIM2 LCOR BTBD9 PIP5K1C SPIN4 ABHD13 SEMA7A GOLGA3 PCOLCE GPR137B PHLDB3 WSB2 POLRMT HS3ST3B1 MPDZ SWAP70 FMNL3 RNF19B APC SLC27A4 TST ZNF160 SETD6
SLC39A3 ASTN2 SENP6 LDLR AP4E1 TSPYL5 KMT2E TCF4 LHFPL2 IRF2BP2 GRK2 ZNF445 STK38L DDAH1 HIVEP3 AKAP5 NACC2 CLOCK RUNX1T1 CCDC138 SETD1B SERINC5 EHMT2 EMB XPO5
MMS19 CLMN LRP1 BCORL1 NCKAP5L NPHP4 HELQ SOCS5 CLIP2 ZNF574 RAB30 SERINC2 DCP1A PTPN4 SLC16A14 SLC68A1 IGF1R SNTB1 ARFRP1 TOR1B TP53INP1 KMT5B GABPB1 CDAN1 DCAF1
PHF14 ZNF318 DDR1 MAFF BTBD7 KPNA6 MRE11 CASP3 UVRAG ERAP1 NCOA6 STARD10 FBXL4 TENT4B CLN8 SOCS6 EGLN1 NCOA3 KDM5D IRF2BP1 AGO3 BABAM2 PPFIA1 ERCC4 SLC19A1
VWA8 MTRFR FAM13B FRYL ARAP3 EPAS1 PIP5KL1 ELL GARRE1 ANKRD40 ZNF652 IRS4 GAREM1 DPP8 UBR3 ACVR2A TTLL4 HYCC2 AMER1 DHRS7B KLHL23 SLC26A11 RPIA PDPR ADCY6
CACNB1 CHD9 RPTOR ATP2B1 LRIG1 TAF5 ADA2 MEF2A UBE2Q2 CREM HAS3 TAF2 JMJD6 PIAS4 ILKAP PER3 HELZ DUSP14 MOAP1 SIAH1 RAB4A FBRS SEC24A PURA VPS37C
KBTBD7 DENND2A CHD1 RAI1 GON4L ADCY7 KIDINS220 NEK9 KATNAL1 KCTD12 BCL2L13 RTL10 SBNO1 RALA N4BP2L1 PALM GINS1 GDF15 TGFBRAP1 PURG KIF1B CPEB3 MARVELD2 OPRL1 TPK1
RCBTB2 MACIR LGALS8 MBLAC2 TMEM63B MAPRE2 PCNX3 LYSMD3 CHUK RNF44 SPSB1 DNAL1 SLC26A6 CSGALNACT2 GPX7 PPARGC1B GTPBP1 PRSS8 HDIP1 CDC7 GOLGA4 GPR63 ARHGAP33 RGP1 CSPG4
DENND1B C6orf47 STAT5B ARNT STRN3 GJA1 FAM168A PAG1 MB21D2 PRR14L CRELD1 UBE2D4 TRPM7 ATXN1L SYT7 ZNF609 TTC17 TNFSF9 SPEG PARM1 RUSF1 PRMT2IP PPM1A SLC35H1 AGAP1
FZD5 B3GALT6 TACC1 PGAP1 USP37 USP16 OXR1 IFNAR2 ENSG00000254692 MARCHF8 SMARCAD1 PHACTR4 DCAKD SLC25A16 ATP6V1B2 RBL1 TLCD3A TIAL1 WDR81 PPAT

Targets supported by HITS-CLIP, PAR-CLIP, Western Blot, qCLASH, sRNA-Seq (2):
CCND1, FN1

Targets supported by HITS-CLIP, PAR-CLIP, qCLASH (264):
HSPA1B PDIK1L PKD1 GSK3B CDC25A EIF4EBP2 TPP2 TUT7 FKBP14 PTPN1 SOX4 HS2ST1 FNBP1L PPP4R3B RAPGEF2 WIZ POGK ATP9B RNF217 TADA2B NHLRC2 GIGYF1 CCNYL1 ZBED6 ACACA
CAMTA2 ANKRD28 RAB35 HBEGF CNNM4 TRAM2 DBT FRMD8 NFIA H1-5 HIC1 TUBD1 MLXIP ZBTB37 KLF2 ATXN7L3B YY1 GRPEL2 ANKRD13C REV3L ASAP2 AMFR NAV2 AMOTL2 PTPRJ
PANK3 LRRK1 TNIK CCDC117 BLTP3A NSD1 DIP2B EHD1 MAP3K9 SIKE1 FOXK2 HAPSTR1 DOT1L EAF1 CIT HDAC7 ATAD2B CCDC80 PHKA2 INTS2 DTL WWC1 UACA USP15 MOSPD2
POLR3D SETDB1 ZMYM4 ARL4C ACAP2 SMCHD1 CCSAP KPNA3 DDA1 E2F7 NBAS GPATCH2 DGKD SLC35E1 ARRDC4 WDFY1 SP1 EXOC4 IREB2 BBC3 SIX5 RANBP10 PSME4 MYCBP2 CREBBP
NFAT5 SAMTOR SPAG9 IRS2 DENND6A AGO2 ALG13 KMT5C PPP1R37 KMT2B ATP11B MBD6 TASOR2 CEP95 KDM3B NARF USP34 RIC1 UNK SKI SOWAHC KDM5B ZNF282 KDM5A MAP2K6
SMG1 HERC2 KLF6 SAMD4A FAM241A BCL2L11 COMMD2 SH3BP5L MTCL2 ANKRD13A SAP30L SLC19A2 SEZ6L2 JARID2 FLNC MAP1B EDC4 USP46 SFT2D2 RDH10 RNF138 KIAA1549 TET3 UBN2 DCP2
DCUN1D4 HEATR1 COL6A1 CLCN5 PHF2 TMEM54 SCRIB TOMM70 KDM2A SLC15A4 SOX12 B4GALT3 HLA-C PAPOLG SIAH2 DHX36 LRP6 TTYH3 ARID4B KCTD5 PPRC1 CIC ZNF292 SMURF2 GNAI3
TRIB1 OTULIN TICRR LRRC58 ZNF451 CRKL RBM33 VCPIP1 TASOR GTF3C4 PTBP3 PNPLA6 RIOK3 FAM91A1 BMAL2 SEC23IP RBFOX2 RMND5A BCAR1 CPEB4 ADAMTS3 ENTPD7 DNAJB2 PIK3C3 NOL4L
NF1 APOOL VPS13C BRWD3 BTG2 YOD1 SLC6A14 DDI2 UBN1 KDM6A RLF MOB1A DDX3Y MATCAP2 RAB3GAP2 CHKA ANKS1A HINT3 NFIX CHSY1 ZC3H4 DYNC1H1 ZCCHC2 SYDE1 FSAF1
H4C8 GAN YRDC FRAS1 GIT2 HECTD4 WASL HIPK2 ARRDC1 MED13 DVL3 SPINT1 ISOC1 POU2F1 ZRANB1 ATG2A SLC25A25 DLG5 ZFP36 PSMD12 WDR26 STRN NIPSNAP3A TUBA1A HIF3A
TBC1D23 EP300 SH3BGRL2 RRP15 SLC35F6 DDX52 ANKRD17 SPAST NLRX1 ANKRD52 SS18L1 MCM3AP SDE2 SEPSECS

Targets supported by HITS-CLIP, PAR-CLIP, qCLASH, sRNA-Seq (213):
ACTN4, ADH5, ADSL, AHNAK2, ALG3, ANAPC2, ANLN, ANP32E, ANXA5, APH1A, ARPC2, ARPP19, ARRDC3, ATL3, ATP1A1, ATP2A2, ATP5F1B, ATXN7L3, BAX, BLMH, BLTP2, CALM3, CAND1, CAPRIN1, CASC3,
CAV1, CAVIN1, CCNB1, CCT2, CCT4, CCT7, CD164, CDC27, CDK16, CFL2, CHD4, CNIH1, COL4A5, CPS1, CPSF7, CRIM1, CTDSP2, DCTN5, DDX1, DDX21, DDX3X, DDX5, DENR, DHCR24, DIAPH1,
DNMT1, DYNC1LI2, DYNLT1, EIF2B4, EIF4G2, EIF5A, ELL2, ENAH, EPRS1, ERF, ERGIC3, ESYT1, ESYT2, FAM120A, FASN, FKBP1A, FLII, FLNA, FMR1, FSCN1, FSTL1, FUBP1, GCN1, GEMIN4, GNL2,
GNS, GSK3A, H1-2, HAT1, HCFC1, HNRNPA2B1, HNRNPDL, HSP90AA1, HSPH1, ID1, ID3, INPPL1, INSIG1, INTS1, IPO9, JPT2, KCMF1, KHSRP, KIF20A, KPNB1, LAMA5, LAMC1, LAMP1, LANCL1, LOC128125822,
LRPPRC, LRRC59, LSM4, MACF1, MAP4K4, MARCKS, MARK3, MAT2A, METAP2, MT-ND6, MTPN, MTSS2, MYBL2, MYO1E, NADK2, NCKAP1, NDUFV1, NFIC, NFS1, NIBAN2, NOTCH2, NRDC, NUCKS1, NUFIP2, NUP160,
NUP188, OSTC, P3H1, PALM2AKAP2, PAPOLA, PGD, PIM3, PITPNA, PITPNM1, PLEC, PLK2, PLRG1, POLE3, POLR2G, PPIC, PPM1G, PPP1R8, PRDX3, PRKDC, PRMT5, PRPF8, PSMB4, RARS1, RCC2, RPA1,
RPL23, RPN2, RPS23, RPS24, RRM1, RTN3, SCD, SEC61A1, SERBP1, SF3A1, SFPQ, SGK1, SLC25A13, SLC25A46, SLC38A2, SLC7A5, SMAD3, SMARCC1, SMS, SND1, SNRPB, SON, SRP72, SRSF1, STRN4,
THBS1, TM9SF2, TM9SF3, TM9SF4, TMED2, TMED9, TMEM33, TMEM87A, TNFRSF10B, TNFRSF1A, TNPO3, TNRC18, TOMM20, TOP1, TOP2A, TPI1, TRA2B, TRAM1, TRAPPC2L, TUBA1B, TUBB4B, TXNRD1, U2AF2, UBE2K, UBQLN1,
UBR4, UCK2, WBP11, WDR75, WNK1, XRCC6, YARS1, YBX3, YIF1B, YKT6, YWHAE, YWHAG, ZDHHC12

Targets supported by HITS-CLIP, PAR-CLIP, sRNA-Seq (365):
UHRF1 CKB PPP2R1A ALYREF FERMT2 HMGB3 TALDO1 UBA2 ERBB2 PRKAG1 COPS7A COLGALT1 KRT18 CBX5 PIEZO1 NOC2L UBE2D3 MPDU1 ATP5MC1 PRRC2C PAFAH1B1 DPM1 PTTG1IP UBE3A PRDX1
EIF5 GPI S100A16 ACO2 PEG10 SLC39A6 PDHX TPR RPS15A KRT10 DRG1 SNRPC FAM168B ADGRE5 PPP1CC ZFX VAMP2 TMEM132A PPIB SDF4 ECE1 SF3B3 C11orf24 PXN EPB41L2
RNF19A UBA1 MBD3 UNC13D PIGS CTDNEP1 ZNF207 SF3B1 GALNT1 CRTAP SLC39A1 CNOT1 XPO6 TRAF4 DAPK3 ABCE1 ILF3 SRSF2 PSMC2 ATN1 SNRPD3 CAPN2 MRPL27 CDK4 ARL6IP1
DNAJA1 WDR4 LRRFIP1 RCC1 ESRRA PNRC2 EIF6 GPR137 AKIRIN1 PAM ANKH PPP3R1 PPIF ARF1 SCAF11 NARS1 NR4A1 POLDIP3 SLC25A23 PHKB SYMPK SCRN1 ZNF384 LAMB2 ITPR3
TRIM28 SPECC1 NOP56 TNFAIP1 KLHDC3 UBA3 CTNNB1 PRKCSH COL25A1 MBNL1 HECTD1 EIF3B DAG1 POMGNT1 CNP MLEC EXOSC10 DDOST TMEM259 FLAD1 LRFN4 TAX1BP1 UCHL5 GNG12 RPL27
GABARAPL1 EIF4G1 LENG8 CDK2 PKM MINK1 CTSA WDR6 UBAP2L SLC39A14 JUP IFI30 PFKL HNRNPK UBP1 FLNB TFAM DDX56 TYK2 PPP1R13L MSH6 DDX47 KRT7 SLC29A1 TEAD1
APEH G3BP1 MPRIP CPSF2 RNF40 PACSIN2 NOP10 HMGCS1 MAPK1IP1L TUBA4A TIMM44 SPATS2L NNT ATP6AP1 PALLD MRPS27 SERPINB6 PTGES2 HARS1 SLC7A6 SRSF11 BAZ1B SEPHS1 SRP68 SSR3
NCOA4 MAGT1 IARS2 SLC4A2 WRNIP1 PDHA1 PSMD14 FMNL1 MRPS10 TXNDC15 NAT10 EMP3 M6PR IFITM1 MKI67 EFTUD2 MTHFD1 SNX5 REEP5 MYADM NHERF1 KIF1C ESD SRSF10 NDUFS1
PLPP2 ELAVL1 SLC2A1 CDC42SE1 TBL1XR1 SHISA5 SERP1 ELOVL5 ACOT7 PSMC3 SEC23A WASF2 DNAJC8 HUWE1 STAT3 SC5D ENO1 NISCH DDB1 FBXL19 NHSL3 NUDCD2 TARS1 DCTN1 ZNF622
RPS27A SYNCRIP NAP1L4 BSG LMNA SMU1 PLS3 NRBP1 CD276 PUF60 PRMT6 CLUH PSMD2 RBM12 HIF1A SENP3 EIF2B1 SLC71A1 OGA NHERF2 TSPAN3 NUP37 MCM7 OAZ2 NCAPH
PGK1 TMED7 GNB4 MAPK1 LDHA AP1B1 ACSL3 G6PD NXF1 PHF5A CUL4B PCNA SLC25A39 SRCAP COPA PSMD7 PIP5K1A CSNK1E SCYL1 EIF4E2 TMED10 ANKRD11 ADAR EHD2 PDXK
LRP10 HSPG2 FAR1 CTDSP1 NDUFS4 ACAT2 MARCKSL1 H1-10 MYH9 AMD1 ACLY TMEM183A ADGRG1 PTOV1 PKN2 TUBB XPOT PHF19 AGTRAP RHOF VPS29 RUSC1 TLN1 UBL7 SLC75A1
JOSD1 FAIM SUPT5H LASP1 ABCD3 TUFM KIF22 CDC25B MAZ STX16 RELA CSDE1 TSC22D3 FAM3A GGA1 G3BP2 RBM10 TNPO2 PMP22 ARFGAP2 STAU1 YIPF3 MBTPS1 HERPUD1 GNB1
LUC7L3 DHX38 GTF3C2 RPN1 ANTXR1 XPO1 PFKP CDC6 PRMT1 SLC16A1 CCT8 PRPF19 SNRNP200 AARS1 PSMA4 GTF3C1 TCERG1 RAB5B NR3C1 SAPCD2 PEA15 SLPI CLCN3 UBE2Z PRKAR1A
SETD5 TMOD3 PPP1R14B UBTF ROBO1 SMARCA2 PLXNB2 SLC25A3 C5orf24 MAP1LC3B BIN1 EEF1A1 SEPTIN11 WBP2 SEC31A

Targets supported by HITS-CLIP, Western Blot (1):
- PDGFRA (platelet derived growth factor receptor alpha)

Targets supported by HITS-CLIP, qCLASH (383):
SLC25A36, GOPC, MIER3, CCDC88C, WDR59, SLC30A1, RANBP2, TMEM185A, EGR1, SECISBP2L, LGR4, NOM1, ARHGEF12, SH3RF1, SPRING1, CEP78, SSH1, SUPV3L1, SNX24, CREB3L2, ATP6V1H, DHX32, MOV10, RAP2A, CHD2

microRNA: hsa-miR-29b-3p
